# TAL1 (TAL bHLH transcription factor 1, erythroid differentiation factor)

Organism: Homo sapiens
Source: ChEA3 tissue library, brain
Content: genes co-expressed with the factor in samples of this tissue

Co-expressed genes (300):
GYPA, CTD-2535P7.1, RP11-427E4.1, GATA1, EPB42, RPS24P12, SPTA1, PLEK2, MT1H, GYPB, UCP2, MT1HL1, PLAAT5, AHSP, HBA1, HBG1, LXN, HBE1, HBG2, HBZ, KEL, ALAS2, GMPR, HBA2, MT1G,
HBM, RHAG, ST6GALNAC1, KBTBD8, BPGM, AC104389.2, HBZP1, FTLP5, SLC25A37, HMBS, SERPINB13, HBQ1, DNM1P34, MYL4, RP11-1166P10.6, RHCE, NCOA4, GYPE, HNRNPCP8, ASPG, AC005776.1, ENTPD5, NBAS, APOBEC3C, NAA25,
RFESD, RP1-228P16.7, RPSAP12, USP17L23, BLVRB, PLS1, NFE2, SLC27A2, NT5DC4, RPS3AP54, MT1F, SLC22A4, FRG2B, AC008155.2, PTGS1, NPL, ACTL10, USP17L7, PRDX2, ZNF407, AC016582.2, ZBP1, CTA-963H5.5, NRBF2, OSM,
COX15, ARL4A, CFAP100, TSSK2, SELENBP1, NPM1P11, TENT5C, ASB4, LRRC57, IKZF1, NSUN5P1, CTNND1, ANKRD30BP2, CTBP2P8, RP11-318A15.7, ARIH2, PIM2, MT1X, RP11-668G10.2, FRG1CP, CDH17, RHD, DNM1P51, GART, RP11-407P2.1,
LLNLF-176F2.1, SLC7A9, RP11-365O16.1, WEE2, ACSM3, GFI1B, ZNF844, HNRNPA1P72, HEMGN, TSC22D2, ADGRE1, OLA1P3, NCKAP1L, SPDYC, ISCA1P1, IL40, CTC-470E21.1, ABC7-42418200C9.1, HTR3B, RP11-365D23.4, KLF8, SLFN12L, SMIM1, RP11-347J14.4, SLC4A1,
YIPF1, ERP29P1, KLHL9, SMIM31, POTEC, RP11-1134I14.2, PON3, PPIE, AKR1D1, LILRB3, GALR1, PPP1R14C, GS1-257G1.1, HTN3, OR51B4, HNRNPA1P74, BNIP3L, RBM14-RBM4, TERB2, ADGRE4P, F2RL3, NXNL1, SLC25A21, TSPYL6, NUDT4,
IKZF3, MCTP2, ZNF584, RPL21P136, C6orf163, GTF2B, MOCOS, SDF2, SYNE3, GPR137C, MLANA, HAMP, NDE1P2, CRIPT, RP5-1000K24.2, HTRA4, LRRC74B, RP11-568K15.1, GLIPR1L2, AC021016.7, CXorf58, HOGA1, DAMA-236L13.20, NOS1, TRAPPC3L,
PDE6A, SETD9, DPY19L1P1, MZB1, YPEL5P2, CHP1, RP11-307A17.2, RP1-72A23.3, KCNH6, VTI1BP1, RP11-548K12.1, ZC3H11D, AL365202.1, FLI1, RP11-153M7.3, CNGB1, NT5CP1, RP11-339A7.1, MT1E, CTD-2518G19.1, CTD-2026D20.3, TRA2A, PIK3C3, TMEM154, PYY2,
C14orf119, PPP3CC, SDCCAG8, CLEC4C, ZC3HAV1L, RP11-572P18.1, CTSE, CIMAP1A, TRIM23, PSMC6, PLCD4, TPMT, AP003068.18, RP11-1012A1.4, RPS2P45, SLC37A2, NUP43, ARK2N, DRAM2, RP4-635E18.9, ARHGAP15, NUDT16L2P, IL12RB1, MARCHF2, CEP162,
TMEM45B, RP11-641C17.2, CHRM5, DPF3, CD36, LDHAL6CP, BRAFP1, UGCG, LRRC39, EMX2, CH17-472G23.2, CRACR2A, KCNE4, COL25A1, CORIN, RDH16, NCMAP, DUX4, RP11-294O2.1, UBE3C, RASAL3, ADAM33, PPIEL, B4GALNT2, TNFRSF9,
SLC9C1, OTOA, ATP8B3, PSMB1, EMC3, QNG1, TMEM150B, NKAPP1, KCNJ5, LYSMD1, CGAS, TMEM236, MDS2, CPN2, ACAP1, CYCSP55, POU5F1B, MMRN2, RP11-490K7.4, SLC9A4, GCSAML, TRIM72, ACTG1P4, GADL1, RP11-455G16.1,
RP11-613M5.2, SLC39A8, HTN1, SULT2A1, AF111168.1, ZNF774, AGO1, PARP15, RP11-169L17.3, ZNF79, AAAS, HRH4, CA5B, ZNF701, CHST5, MEFV, VPS35P1, ALPK1, RP11-170N16.2, IYD, FBXO48, WDFY4, HCAR1, ADGRE2, ZNF716
